# regulation of Wnt signaling pathway

Organism: Xenopus tropicalis
Source: Gene Ontology annotations
Aspect: biological process
Evidence codes: IBA biological aspect of ancestor; IEA electronic annotation

Any process that modulates the frequency, rate or extent of the activity of the Wnt signal transduction pathway.

Genes annotated directly (1):
- cemip2 (cell migration inducing hyaluronidase 2): acts upstream of or within, IEA

Genes annotated directly: involved in, IBA (4):
ankrd6, gskip, mdfic, mdfi

Further genes annotated to more specific terms (107):
- adgra2 (adhesion G protein-coupled receptor A2)
- amer1 (APC membrane recruitment protein 1)
- amer2 (APC membrane recruitment protein 2)
- amer3 (APC membrane recruitment protein 3)
- apc (adenomatous polyposis coli)
- apc2 (adenomatosis polyposis coli 2)
- apcdd1 (adenomatosis polyposis coli down-regulated 1)
- apcdd1l (adenomatosis polyposis coli down-regulated 1-like)
- atp6ap2 (ATPase, H+ transporting, lysosomal accessory protein 2)
- axin1 (axin 1)
- axin2 (axin 2)
- bambi (BMP and activin membrane-bound inhibitor)
- c1h12orf43 (chromosome 1 C12orf43 homolog)
- caprin2 (caprin family member 2)
- ccdc134 (coiled-coil domain containing 134)
- ccny (cyclin Y)
- ccnyl1 (cyclin Y like 1)
- cdk14 (cyclin-dependent kinase 14)
- cer1 (cerberus 1, DAN family BMP antagonist)
- chd8 (chromodomain helicase DNA binding protein 8)
- crbn (cereblon)
- csnk1a1 (casein kinase 1 alpha 1)
- csnk1e (casein kinase 1 epsilon)
- csnk1g1 (casein kinase 1 gamma 1)
- csnk1g2 (casein kinase 1 gamma 2)
- csnk1g3 (casein kinase 1 gamma 3)
- ctnnbip1 (catenin beta interacting protein 1)
- daam2 (dishevelled associated activator of morphogenesis 2)
- dab2 (Dab, mitogen-responsive phosphoprotein, homolog 2)
- dact3 (dishevelled binding antagonist of beta catenin 3)
- depdc1b (DEP domain containing 1B)
- dkk1 (dickkopf WNT signaling pathway inhibitor 1)
- dkk2 (dickkopf WNT signaling pathway inhibitor 2)
- dkk3 (dickkopf WNT signaling pathway inhibitor 3)
- dkkx (dickkopf x)
- draxin (dorsal inhibitory axon guidance protein)
- frzb (frizzled related protein)
- gpc3 (glypican 3)
- gpc5 (glypican 5)
- grb10 (growth factor receptor bound protein 10)
- gsk3a (glycogen synthase kinase 3 alpha)
- gsk3b (glycogen synthase kinase 3 beta)
- hhex (hematopoietically expressed homeobox)
- hmgxb4 (HMG box domain containing 4)
- lgr4 (leucine-rich repeat containing G protein-coupled receptor 4)
- lgr5 (leucine-rich repeat containing G protein-coupled receptor 5)
- LOC100493204
- LOC116406464
- LOC116407834
- lypd6 (LY6/PLAUR domain containing 6)
- lzts2 (leucine zipper, putative tumor suppressor 2)
- nkd1 (naked cuticle homolog 1)
- notum (notum, palmitoleoyl-protein carboxylesterase)
- nphp3 (nephronophthisis 3 (adolescent))
- nphp4 (nephrocystin 4)
- nphp4.2 (nephronophthisis 4, gene 2)
- nxn (nucleoredoxin)
- otud5 (OTU deubiquitinase 5)
- plekha4 (pleckstrin homology domain containing, family A (phosphoinositide binding specific) member 4)
- ppm1a (protein phosphatase, Mg2+/Mn2+ dependent 1A)
- ppm1b (protein phosphatase, Mg2+/Mn2+ dependent 1B)
- ppp2r3a (protein phosphatase 2 regulatory subunit B''alpha)
- ptprk (protein tyrosine phosphatase receptor type K)
- ptpro (protein tyrosine phosphatase, receptor type O)
- reck (reversion-inducing-cysteine-rich protein with kazal motifs)
- rnf14.2 (ring finger protein 14 gene 2)
- rnf14.3 (ring finger protein 14 gene 3)
- rnf14.4 (ring finger protein 14 gene 4)
- rnf14.5 (ring finger protein 14 gene 5)
- rnf146 (ring finger protein 146)
- rnf213 (ring finger protein 213)
- rnf213.2 (ring finger protein 213 gene 2)
- rnf43 (ring finger protein 43)
- rspo1 (R-spondin 1)
- rspo2 (R-spondin 2)
- rspo3 (R-spondin 3)
- sdhaf2 (succinate dehydrogenase complex assembly factor 2)
- sfrp4 (secreted frizzled related protein 4)
- shisa2 (shisa family member 2)
- sostdc1 (sclerostin domain containing 1)
- sox17a (SRY-box 17 alpha)
- sox18 (SRY-box 18)
- sox9 (SRY-box 9)
- stk3 (serine/threonine kinase 3)
- sulf1 (sulfatase 1)
- sulf2 (sulfatase 2)
- tbx6 (T-box 6)
- tcf7l2 (transcription factor 7 like 2)
- tle1 (transducin like enhancer of split 1)
- tle2 (transducin like enhancer of split 2)
- tle4 (TLE family member 4, transcriptional corepressor)
- tmem131l (transmembrane 131 like)
- tmem132a (transmembrane protein 132A)
- tmem170b (transmembrane protein 170B)
- tmem88 (transmembrane protein 88)
- tpbg (trophoblast glycoprotein)
- trabd2a (TraB domain containing 2A)
- trabd2b (Trab domain containing 2B)
- ubr5 (ubiquitin protein ligase E3 component n-recognin 5)
- vangl2 (VANGL planar cell polarity protein 2)
- wnt11 (Wnt family member 11)
- wt1 (WT1 transcription factor)
- wwtr1 (WW domain containing transcription regulator 1)
- zeb2 (zinc finger E-box binding homeobox 2)
- znf703 (zinc finger protein 703)
- znrf3 (zinc and ring finger 3)
- zranb1 (zinc finger RANBP2-type containing 1)

Identifier: GO:0030111
Synonyms: regulation of frizzled signaling pathway; regulation of frizzled signalling pathway; regulation of Wnt receptor signaling pathway; regulation of Wnt receptor signalling pathway; regulation of Wnt-activated signaling pathway
Parent terms: is a regulation of signal transduction
Regulates: regulates Wnt signaling pathway
Child terms with annotated genes: positive regulation of Wnt signaling pathway (34); negative regulation of Wnt signaling pathway (62); regulation of canonical Wnt signaling pathway (80); regulation of non-canonical Wnt signaling pathway (7)
